IFNA10 (Homo sapiens): relations recorded in curated interaction databases

IFNA10 interacts with FOXH1 (IntAct) [PMID 33179750]; HNF1A (BIND) [PMID 14988562]; HNF4A (IntAct) [PMID 33179750]; HOXA9 (IntAct) [PMID 33179750]; HOXC9 (IntAct) [PMID 33179750]; HOXD8 (IntAct) [PMID 33179750]; IFIT1 (IntAct/BioGRID) [PMID 28514442, 33961781]; IRF2 (IntAct) [PMID 33179750]; IRF8 (IntAct) [PMID 33179750]; IRX4 (IntAct) [PMID 33179750]; IRX6 (IntAct) [PMID 33179750]; ISG15 (IntAct/BioGRID) [PMID 28514442, 33961781]; ISL1 (IntAct) [PMID 33179750]; ISL2 (IntAct) [PMID 33179750]; LCOR (IntAct) [PMID 33179750]; MAFG (IntAct) [PMID 33179750]; NANOG (IntAct) [PMID 33179750]; NMU (BioGRID) [PMID 33961781]; NR1H4 (IntAct) [PMID 33179750]; NR1I2 (IntAct) [PMID 33179750]; POU2F2 (IntAct) [PMID 33179750]; POU3F1 (IntAct) [PMID 33179750]; RFX2 (IntAct) [PMID 33179750]; RHOH (BioGRID) [PMID 33961781]; UBR3 (IntAct/BioGRID) [PMID 28514442, 33961781].
IFNA10 interacts with VGF (BioGRID) [PMID 33961781].
IFNA10 is in a complex with IFNAR1 (IntAct) [PMID 12040185, 14681455, 15561601, 23046138, 30936491]; IFNAR2 (IntAct) [PMID 12040185, 14681455, 15561601, 23046138, 30936491]; JAK1 (IntAct) [PMID 12040185, 14681455, 15561601, 23046138, 30936491]; TYK2 (IntAct) [PMID 12040185, 14681455, 15561601, 23046138, 30936491].